Organism: Homo sapiens
Source: GenCC gene-disease validity submissions

Genes (1):
- MFAP5 (microfibril associated protein 5): limited (autosomal dominant, Ambry Genetics); strong (autosomal dominant, Labcorp Genetics (formerly Invitae)) PMID:251418 PMID:282646; moderate (autosomal dominant, PanelApp Australia) PMID:25434006 PMID:29524629

Disease: aortic aneurysm, familial thoracic 9
Identifier: MONDO:0014514
